KIRREL3-AS3 (Homo sapiens): relations recorded in MSigDB transcription factor motif sets

KIRREL3-AS3 has its expression controlled by ALX1; ESRRA; FOXJ1; FOXJ2; HNF4A; IRF7; MECOM; MEIS1; PITX2; POU2F1; SF1; SPI1; TRAF4; ZHX2.